# TG(22:1(13Z)/18:4(6Z,9Z,12Z,15Z)/20:5(5Z,8Z,11Z,14Z,17Z))

Organism: Homo sapiens
Source: Harmonizome dataset HMDB Metabolites of Enzymes
Set type: metabolite
Association: protein-metabolite associations by manual literature curation
Measurement: association by literature curation

Genes (34):
MOGAT1 PNLIPRP2 APOA1 CETP CPT1B MGLL APOB LIPA APOC3 LIPC MTTP PNLIPRP1 LIPF APOE MOGAT3 APOA4 SLC27A1 CPT1A PLB1 CEL CES1 PNLIP LPL MOGAT2 CPT2
PNPLA3 DGAT2 LIPE LIPG DGAT1 APOA5 CD36 P4HB PNPLA4

Link: http://www.hmdb.ca/metabolites/HMDB51829
